Organism: Homo sapiens
Source: Enrichr library BioPlex 2017
Set type: proteins that physically interact with the named protein or belong to its complex
Resource: http://bioplex.hms.harvard.edu/

Genes (47):
TTYH3, ERCC4, SEC62, STAG2, DNM3, RANBP6, ASPHD2, EIF2B5, PDS5B, EBP, IP6K1, SMYD4, BZW1, PDS5A, MAD2L2, EIF2B4, ARFGEF2, LRBA, EIF2B3, SHCBP1, METTL15, ARL6IP5, EIF2B2, HEATR3, ESRRA,
RTN2, FLVCR1, LPCAT3, SLC39A10, EIF2B1, RANBP17, CPLX1, ATR, PWP2, LRRC8A, RTN1, TSPAN15, TCAF2, TNPO2, UBE4A, UTP20, STX3, DHRS7B, TUBGCP3, FANCG, BZW2, DNM2

Set: GYPB
